Colonic Neoplasms
Mus musculus, Rat Genome Database disease ontology annotations

Tumors of the COLON.

Identifier: DOID:9002928
Synonyms: colonic neoplasm; colonic tumor; colon neoplasm; colon neoplasms; neoplasm of colon
Parent terms: is a Colorectal Neoplasms
Child terms with annotated genes: colon cancer (3240); colonic benign neoplasm (9); Colitis-Associated Neoplasms (5)
Further genes annotated only to more specific terms: 3166
Evidence codes: EXP inferred from experiment; IDA direct assay; IEP expression pattern; IMP mutant phenotype; ISO sequence orthology

Genes annotated directly (190):
- A2m: ISO from CTD PMID:15059925
- Acta2: ISO from CTD PMID:15059925
- Actg2 (actin, gamma 2, smooth muscle, enteric): ISO from CTD PMID:15059925
- Aldh1b1: ISO from CTD PMID:25641190
- Alox12b: ISO from CTD PMID:30258081
- Alox5: ISO from CTD PMID:14569062
- Apc: ISO from CTD PMID:10383901; ISO PMID:17360473; ISO from ClinVar PMID:17963004
- Ascl2: ISO from CTD PMID:15059925
- Atp7a (ATPase, copper transporting, alpha polypeptide): ISO from CTD PMID:17510416
- Axin2: ISO from CTD PMID:21188121
- Bak1: ISO from CTD PMID:18349538
- Bap1: ISO from CTD PMID:25231345
- Bax: ISO from CTD PMID:17404573
- Bcl2: ISO from CTD PMID:10223192; ISO PMID:17404573
- Becn1: ISO from CTD PMID:20876807
- Birc5: ISO from CTD PMID:16224667
- Brca2: ISO from ClinVar PMID:11802209
- Brd4: ISO from CTD PMID:26752646
- Cacna2d1: ISO from CTD PMID:15059925
- Cad: ISO PMID:7053379
- Casp3: treatment, IDA PMID:18366456
- Cbr1: ISO from CTD PMID:21056497
- Ccl2: treatment, ISO PMID:16224495
- Ccl20: ISO from CTD PMID:15059925
- Ccl3: ISO from CTD PMID:36346222
- Ccnd1: ISO from CTD PMID:18283038
- Ccnd2: ISO from CTD PMID:15059925
- Ccne1: ISO PMID:14614307
- Ccnh: ISO from CTD PMID:30705370
- Ccr1: ISO from CTD PMID:36346222
- Ccr5: ISO from CTD PMID:36346222
- Cd40lg: IMP PMID:20378141
- Cd59a: resistance, IMP PMID:12909127
- Cdkn1a (cyclin dependent kinase inhibitor 1A): ISO from CTD PMID:20876807
- Cdkn2a: ISO PMID:12189186
- Cdx2: ISO from CTD PMID:29439001
- Ckm: ISO from CTD PMID:15059925
- Col18a1: severity, ISO PMID:16437622
- Cp: ISO from CTD PMID:23792645
- Cryab (crystallin, alpha B): ISO from CTD PMID:15059925
- Ctnnb1: ISO from CTD PMID:12628520
- Cxcl10: ISO from CTD PMID:15059925
- Cyp26a1: ISO from CTD PMID:16885356
- Defa21: ISO from CTD PMID:15844706
- Defa24: EXP from CTD PMID:15059925
- Dmbt1: ISO from CTD PMID:15059925
- Dnmt1: ISO from CTD PMID:19723570 | treatment, ISO PMID:19723570
- Dpyd: ISO from CTD PMID:18652704
- Egfr: ISO from CTD PMID:14569062
- Eif3i (eukaryotic translation initiation factor 3, subunit I): ISO from CTD PMID:24056964
- Eomes: ISO from CTD PMID:27539959
- Epcam: ISO from ClinVar
- Erbb2: ISO from CTD PMID:11222871
- F5: ISO from CTD PMID:25200834; ISO PMID:25200834
- Fas: resistance, ISO PMID:15796164
- Fbp1: ISO from CTD PMID:22039417
- Folr1: ISO from CTD PMID:15705887
- Fos: ISO PMID:21344377
- Fzd2: ISO from CTD PMID:21188121
- Gap43 (growth associated protein 43): ISO from CTD PMID:15059925
- Gast: ISO from CTD PMID:3952654
- Gcg: ISO from CTD PMID:22323126
- Grik2: ISO from CTD PMID:30705370
- Gsk3b: disease progression, ISO PMID:23389968 | treatment, ISO PMID:23729362
- Gucy1a1: ISO from CTD PMID:15059925
- Hdac2: ISO PMID:16642021; ISO PMID:23724067
- Hes1 (hes family bHLH transcription factor 1): ISO from CTD PMID:19147571
- Hif1a: severity, ISO PMID:21812995
- Hmgcs2: ISO from CTD PMID:15059925
- Hnf1b: ISO from CTD PMID:39887605
- Hspa2: ISO from CTD PMID:15059925
- Hspb1: ISO from CTD PMID:15059925
- Icam1: ISO from CTD PMID:16497620
- Id3: ISO from CTD PMID:15059925
- Ifng: ISO from CTD PMID:10866311
- Igf2 (insulin-like growth factor 2): ISO from CTD PMID:15057734
- Igfbp1: ISO from CTD PMID:15059925
- Il1b: ISO from CTD PMID:15059925
- Il1rn: ISO from CTD PMID:18987561
- Itga7 (integrin alpha 7): ISO from CTD PMID:15059925
- Itih4: ISO from CTD PMID:25200834; ISO PMID:25200834
- Jak3: treatment, ISO PMID:23514809
- Jun: ISO from CTD PMID:12628520
- Kcnh2: ISO from CTD PMID:16086867
- Kdm1a: ISO from CTD PMID:25043185
- Kdm5b: ISO from CTD PMID:25043185
- Kdr: IEP PMID:21098094
- Kras: ISO from CTD PMID:10813127
- Lef1: ISO from CTD PMID:21188121
- Lep: ISO from CTD PMID:17354198
- Lgr5: ISO from CTD PMID:21188121
- Lpl (lipoprotein lipase): ISO from CTD PMID:15059925
- Lrg1: ISO from CTD PMID:25200834
- Ltf: ISO from CTD PMID:12079509
- Macir: ISO from CTD PMID:30705370
- Mad1l1 (MAD1 mitotic arrest deficient 1-like 1): ISO PMID:11423979
- Maob: ISO from CTD PMID:15059925
- Map2k6: ISO from CTD PMID:15037631
- Mapk8: ISO PMID:17591974 | treatment, ISO PMID:18460448
- Mcm2: ISO from CTD PMID:23770000
- Mecom: ISO from CTD PMID:23770046
- Men1: severity, ISO PMID:15054094
- Mep1a: ISO from CTD PMID:15059925
- Mir223: ISO from CTD PMID:29660302
- Mir31: ISO PMID:20848542
- Mir98: ISO from CTD PMID:27270317
- Mki67: IDA PMID:22070864; ISO from CTD PMID:19028472
- Mlh1: ISO from CTD PMID:25043185; ISO from ClinVar PMID:32658311
- Mmp12: ISO from CTD PMID:15059925
- Mmp7: ISO from CTD PMID:15059925
- Mmp9: ISO from CTD PMID:15725655; ISO PMID:21268133 | disease progression, ISO PMID:20428773
- Mre11a: ISO PMID:11850399; ISO from ClinVar PMID:23080121
- Msh2: ISO from ClinVar PMID:25741868
- Mthfr: ISO from CTD PMID:16284371
- Mtor: ISO from CTD PMID:30705370
- Mutyh: ISO from CTD PMID:25030372
- Myc: ISO from CTD PMID:12189186 | treatment, ISO PMID:22641368
- Ndrg2: ISO from CTD PMID:15059925
- Nfkb1: ISO from CTD PMID:19028472
- Nfkb2: ISO from ClinVar PMID:25741868
- Nod2 (nucleotide-binding oligomerization domain containing 2): ISO PMID:20223031
- Nos2: ISO from CTD PMID:16105666
- Notch1: ISO from CTD PMID:19147571
- Nox1: ISO from CTD PMID:20715105
- Nox4: ISO from CTD PMID:20715105
- Odc1: ISO from CTD PMID:12810952
- Oxt: ISO from CTD PMID:8647655
- Parp4: ISO from CTD PMID:16204055 | exacerbates, IMP PMID:16204055
- Pcna: ISO from CTD PMID:19028472
- Pcp4: ISO from CTD PMID:15059925
- Pdcd1: treatment, IMP PMID:19208793
- Pdgfrb: IMP PMID:17050049
- Pecam1: IDA PMID:22832932
- Pik3r1: ISO PMID:16847462
- Pik3r2: IMP PMID:22733740
- Plau: ISO PMID:3884145 | treatment, ISO PMID:19214512
- Plcb1: ISO from CTD PMID:15059925
- Plxdc1: ISO from CTD PMID:39267413
- Pms2: ISO PMID:10763829
- Polb: ISO from CTD PMID:25030372
- Pparg: ISO from CTD PMID:20540935
- Prf1: IMP PMID:19785028
- Prkn: ISO from CTD PMID:19946270
- Prom1 (prominin 1): ISO from CTD PMID:21188121
- Ptger3: severity, IMP PMID:15247185
- Ptgs2: ISO from CTD PMID:12189188; ISO PMID:21268133
- Ptp4a3: ISO from CTD PMID:23555575
- Rcor1: ISO from CTD PMID:25043185
- Reck: ISO from CTD PMID:17443689
- Rela: ISO from CTD PMID:20715105
- Rfc1: ISO from CTD PMID:18926688
- Rhoj: ISO from CTD PMID:15059925
- Rnf34: ISO from CTD PMID:16270526
- Runx3: ISO PMID:15386381
- S100a4: ISO from CTD PMID:21685359
- S100a9: ISO from CTD PMID:15059925
- Serpinb5: ISO from CTD PMID:15059925
- Sertad1: ISO from CTD PMID:18097604
- Sh3kbp1: ISO from CTD PMID:15059925
- Slc16a1: ISO from CTD PMID:11953883
- Slc19a1: ISO from CTD PMID:15705887
- Slc22a1: ISO from CTD PMID:15059925
- Slc2a1: ISO from CTD PMID:11953883
- Slc5a8: ISO from CTD PMID:15090606
- Sod2: ISO from CTD PMID:25279216
- Sparc: ISO from CTD PMID:17397030
- Src: ISO from CTD PMID:14569062
- Stat3: ISO from CTD PMID:19028472
- Tagln: ISO from CTD PMID:15059925
- Tcf19 (transcription factor 19): ISO from CTD PMID:15059925
- Tcf7l2: ISO from CTD PMID:21383188
- Tgfbr2 (transforming growth factor, beta receptor II): ISO from CTD PMID:7761852
- Tnf: ISO from CTD PMID:12842827
- Tnfrsf10b: ISO from CTD PMID:17075118
- Tnfrsf9: ISO from CTD PMID:25279216
- Tnfsf10: ISO from CTD PMID:15993848
- Tpm3: ISO from CTD PMID:19369484
- Trmt11: ISO from CTD PMID:30705370
- Trp53 (transformation related protein 53): ISO from CTD PMID:17075118
- Trp53bp1: ISO from CTD PMID:30705370
- Tymp: ISO from CTD PMID:18652704
- Tyms: ISO from CTD PMID:15355913
- Uhrf1: treatment, IMP PMID:20442318
- Umps: ISO from CTD PMID:18652704
- Usp39: ISO from CTD PMID:34822033
- Vegfa: IMP PMID:21098094; ISO from CTD PMID:18987561
- Wt1: ISO from CTD PMID:14961577
- Xaf1: ISO from CTD PMID:15843754
- Xdh: ISO PMID:3163916
- Ybx1: ISO from CTD PMID:28077578
